Organism: Candidozyma auris
Source: Gene Ontology annotations
Aspect: molecular function
Evidence codes: IEA electronic annotation

Genes annotated directly (1):
- CJI97_001719: enables, IEA

GO term: glutamate decarboxylase activity
Catalysis of the reaction: L-glutamate = 4-aminobutanoate + CO2.
Identifier: GO:0004351
Parent terms: is a carboxy-lyase activity
